Organism: Danio rerio
Source: Gene Ontology annotations
Aspect: molecular function
Evidence codes: IEA electronic annotation

Genes annotated directly (2):
- pip4k2cb: enables, IEA
- pip4k2ab: enables, IEA

GO term: 1-phosphatidylinositol-5-phosphate 4-kinase activity
Catalysis of the reaction: a 1-phosphatidyl-1D-myo-inositol 5-phosphate + ATP = a 1-phosphatidyl-1D-myo-inositol 4,5-bisphosphate + ADP + H+.
Identifier: GO:0016309
Synonyms: PIP4K
Parent terms: is a phosphatidylinositol kinase activity
